Organism: Mus musculus
Source: miEAA, GO Annotations indirect mature

microRNAs (3):
- mmu-miR-3087-3p
- mmu-miR-3470a
- mmu-miR-3967

microRNA set: B cell antigen processing and presentation (GO:0002450)
